Organism: Rattus norvegicus
Source: Rat Genome Database disease ontology annotations
Evidence codes: ISO sequence orthology; ISS sequence or structural similarity

Genes annotated directly (2):
- Myh14 (myosin heavy chain 14): ISO from OMIM; ISO from ClinVar PMID:15015131
- Ceacam16 (CEA cell adhesion molecule 16, tectorial membrane component): ISS from MouseDO

Disease: autosomal dominant nonsyndromic deafness 4A
An autosomal dominant nonsyndromic deafness that is characterized by postlingual onset with flat or gently sloping hearing audioprofiles and has material basis in mutation in the MYH14 gene on chromosome 19q13.33.
Identifier: DOID:0110573
Synonyms: autosomal dominant deafness 4A; AUTOSOMAL DOMINANT NONSYNDROMIC HEARING LOSS 4A; DFNA4A
Parent terms: is a autosomal dominant nonsyndromic deafness
